deubiquitinase activator activity
Macaca mulatta, Gene Ontology annotations

Binds to and increases the activity of a deubiquitinase.

Identifier: GO:0035800
Parent terms: is a peptidase activator activity
Aspect: molecular function
Evidence codes: IBA biological aspect of ancestor; IEA electronic annotation

Genes annotated directly (6):
- DMPK (DM1 protein kinase): enables, IEA; IBA
- TANK (TRAF family member associated NFKB activator): enables, IEA
- TIFAB (TIFA inhibitor): enables, IBA; IEA
- VCP (valosin containing protein): enables, IEA
- WDR20 (WD repeat domain 20): enables, IBA; IEA
- WDR48 (WD repeat domain 48): enables, IEA
